Organism: Drosophila melanogaster
Source: Gene Ontology annotations
Aspect: biological process
Evidence codes: IBA biological aspect of ancestor

Genes annotated directly (1):
- Jra (Jun-related antigen): involved in, IBA

Further genes annotated to more specific terms (11):
- CG15605 (uncharacterized protein)
- CG5515 (uncharacterized protein)
- dsf (dissatisfaction)
- EcR (Ecdysone receptor)
- ERR (estrogen-related receptor)
- Hnf4 (Hepatocyte nuclear factor 4)
- Hydr2 (alpha/beta hydrolase2)
- Oatp74D (Organic anion transporting polypeptide 74D)
- Set2 (SET domain containing 2)
- TP53INP (Tumor protein p53 inducible nuclear protein)
- usp (ultraspiracle)

GO term: response to steroid hormone
Any process that results in a change in state or activity of a cell or an organism (in terms of movement, secretion, enzyme production, gene expression, etc.) as a result of a steroid hormone stimulus.
Identifier: GO:0048545
Synonyms: response to steroid hormone stimulus
Parent terms: is a response to hormone; is a response to lipid
Child terms with annotated genes: cellular response to steroid hormone stimulus (11)
